microRNA set: Mesenchymal Stem Cells
Species: Homo sapiens
Database: miEAA, miRWalk Organs mature

microRNAs (19):
hsa-miR-100-5p, hsa-miR-125b-5p, hsa-miR-130a-3p, hsa-miR-133a-3p, hsa-miR-138-5p, hsa-miR-145-5p, hsa-miR-196a-5p, hsa-miR-199a-5p, hsa-miR-206, hsa-miR-21-5p, hsa-miR-27a-3p, hsa-miR-29a-3p, hsa-miR-29b-3p, hsa-miR-302a-3p, hsa-miR-320a-3p, hsa-miR-335-5p, hsa-miR-433-3p, hsa-miR-489-3p, hsa-miR-637
